Organism: Macaca mulatta
Source: Gene Ontology annotations
Aspect: molecular function
Evidence codes: IBA biological aspect of ancestor; IEA electronic annotation

Genes annotated directly (2):
- CCNB1 (cyclin B1): enables, IEA
- PTCH1: enables, IEA

Genes annotated directly: enables, IBA; IEA (4):
DHH, IHH, SHH, SMO

GO term: patched binding
Binding to a patched (ptc) protein, a receptor for hedgehog proteins.
Identifier: GO:0005113
Synonyms: ptc binding
Parent terms: is a signaling receptor binding
